Organism: Rattus norvegicus
Source: Gene Ontology annotations
Aspect: molecular function
Evidence codes: IBA biological aspect of ancestor; IEA electronic annotation

Genes annotated directly (3):
- Fpgs (folylpolyglutamate synthase): enables, IEA
- Ttll12 (tubulin tyrosine ligase like 12): enables, IEA
- Ghdc (GH3 domain containing): enables, IBA

Further genes annotated to more specific terms (20):
Ttl Ttll4 Ttll7 Ttll3 Carns1 Gclm Ttll1 Ttll6 Ttll9 Ppcs Ttll10 Ttll2 Paics Ttll11 Gss Ttll13 Gclc Ttll8 Ttll5 Tpgs1

GO term: acid-amino acid ligase activity
Catalysis of the ligation of an acid to an amino acid via a carbon-nitrogen bond, with the concomitant hydrolysis of the diphosphate bond in ATP or a similar triphosphate.
Identifier: GO:0016881
Synonyms: peptide synthase activity
Parent terms: is a ligase activity, forming carbon-nitrogen bonds
Child terms with annotated genes: tetrahydrofolylpolyglutamate synthase activity (1); glutamate-cysteine ligase activity (2); glutathione synthase activity (1); phosphopantothenate--cysteine ligase activity (1); phosphoribosylaminoimidazolesuccinocarboxamide synthase activity (1); tubulin-tyrosine ligase activity (1); carnosine synthase activity (1); protein-glycine ligase activity (3); protein-glutamic acid ligase activity (10); homocarnosine synthase activity (1)
